myosin V binding
Gallus gallus, Gene Ontology annotations

Binding to a class V myosin; myosin V is a dimeric molecule involved in intracellular transport.

Identifier: GO:0031489
Parent terms: is a myosin binding
Aspect: molecular function
Evidence codes: IBA biological aspect of ancestor; IEA electronic annotation

Genes annotated directly (4):
- RAB11A (RAB11A, member RAS oncogene family): enables, IEA
- A0A8V1ABB1: enables, IEA
- RAB14 (RAB14, member RAS oncogene family): enables, IEA
- RAB10L (Ras-related protein Rab-10-like): enables, IBA

Genes annotated directly: enables, IBA; IEA (4):
RAB3C, RAB39B, RAB3A, RAB10
